# phosphatidylinositol-5-phosphate phosphatase activity

Organism: Rattus norvegicus
Source: Gene Ontology annotations
Aspect: molecular function
Evidence codes: IBA biological aspect of ancestor; IEA electronic annotation; ISO sequence orthology

Catalysis of the reaction: a 1,2-diacyl-sn-glycero-3-phospho-(1D-myo-inositol-5-phosphate) + H2O = a 1,2-diacyl-sn-glycero-3-phospho-(1D-myo-inositol) + phosphate.

Genes annotated directly (2):
- Ptpmt1 (protein tyrosine phosphatase, mitochondrial 1): enables, IBA; IEA; ISO
- Synj1 (synaptojanin 1): enables, IEA; ISO

Identifier: GO:0102091
Synonyms: phosphatidylinositol-5-phosphate 5-phosphatase activity
Parent terms: is a phosphatidylinositol phosphate 5-phosphatase activity; is a phosphatidylinositol monophosphate phosphatase activity
